# brain morphogenesis

Organism: Canis lupus familiaris
Source: Gene Ontology annotations
Aspect: biological process
Evidence codes: IEA electronic annotation

The process in which the anatomical structures of the brain are generated and organized. The brain is one of the two components of the central nervous system and is the center of thought and emotion. It is responsible for the coordination and control of bodily activities and the interpretation of information from the senses (sight, hearing, smell, etc.).

Genes annotated directly: involved in, IEA (4):
- CTNNA2 (catenin alpha 2)
- SHANK3 (SH3 and multiple ankyrin repeat domains 3)
- SLC6A4 (solute carrier family 6 member 4)
- VPS51 (VPS51 subunit of GARP complex)

Further genes annotated to more specific terms (1):
- SMO (smoothened, frizzled class receptor)

Identifier: GO:0048854
Parent terms: is a animal organ morphogenesis; part of brain development
Child terms with annotated genes: forebrain morphogenesis (1)
